KLF2-18264089-MESC-mouse
Mus musculus (genes given as human orthologs), Harmonizome dataset ChEA Transcription Factor Binding Site Profiles

Study: PMID:18264089
Set type: transcription factor binding site profile
Association: gene-transcription factor binding site profile associations from low-throughput or high-throughput transcription factor functional studies
Measurement: association by data aggregation

Genes (98):
STAB2 ASCL1 RRP1B AP5M1 RABIF GSX2 SOCS3 NXNL2 FOXD3 GPR101 TRPM3 SALL1 DENND2A RPS6KA1 LEFTY2 PYCR2 BMP7 GATA2 PDGFRA CDKN1A DPPA3 ZMYM3 PAWR PPP1R12A HOOK2
RAD23B MSRA BMP4 SOX2 BNIP3 DPYSL4 PRDM1 TCEA2 JARID2 HOXB9 SNAI1 GJB1 PXN SP7 CNIH1 ATOH1 KDM5B DNMT3A TGIF1 KANK1 SIX4 NANOG TPT1 DLGAP1 SLC2A3
SNCG MKRN1 SERPINA3 NOTCH3 FOXJ2 BHLHE40 DNAJC19 RPN1 PGS1 FOS HOXB5 SIX1 HOXB13 RYBP LEFTY1 RAD51C HOXC6 ARL8B HOXB4 TEX14 KLF9 TCF15 NRP2 SOX18 MFSD2A
SMARCAD1 HOXC8 TFAP2C GSC ATG4C DMRT1 JUNB ZIC3 KLF4 SP1 UBE2V1 OTX2 AP1M1 MYCL CSNK2A1 S1PR3 PLA2G1B KLF2 CYLD DTNB CD83 PHC1 ATG5
